Organism: Homo sapiens
Source: Alliance of Genome Resources disease annotations
Evidence codes: IAGP association of genotype and phenotype

Associated genes (1):
- PIGN (phosphatidylinositol glycan anchor biosynthesis class N): implicated, IAGP

Disease: multiple congenital anomalies-hypotonia-seizures syndrome 1
A multiple congenital anomalies-hypotonia-seizures syndrome that is characterized by neonatal hypotonia, lack of psychomotor development, seizures, dysmorphic features, and variable congenital anomalies involving the cardiac, urinary, and gastrointestinal systems and has material basis in homozygous mutation in the PIGN gene on chromosome 18q21.
Identifier: DOID:0080138
Synonyms: glycosylphosphatidylinositol biosynthesis defect 3; GPIBD3; MCAHS1
Parent terms: is a autosomal recessive disease; is a multiple congenital anomalies-hypotonia-seizures syndrome
